Organism: Homo sapiens
Source: Harmonizome dataset GeneSigDB Published Gene Signatures
Set type: PubMedID
Association: gene-PubMedID associations by PubMedID of publication reporting gene signature
Measurement: association by data aggregation

Genes (15):
- CCL5 (C-C motif chemokine ligand 5)
- CA1 (carbonic anhydrase 1)
- SYTL2 (synaptotagmin like 2)
- SOCS2 (suppressor of cytokine signaling 2)
- PRTN3 (proteinase 3)
- CCR2 (C-C motif chemokine receptor 2)
- NEO1 (neogenin 1)
- LGALS1 (galectin 1)
- MGST1 (microsomal glutathione S-transferase 1)
- NTF4 (neurotrophin 4)
- DNAAF9 (dynein axonemal assembly factor 9)
- TCF7 (transcription factor 7)
- MPO (myeloperoxidase)
- BCL11B (BCL11 transcription factor B)
- CCN3 (cellular communication network factor 3)

Gene set: 18397756-TableS3d
Study: PMID:18397756
Link: http://genesigdb.org/genesigdb/signaturedetail.jsp?signatureId=18397756-TableS3d
